C21orf59
Homo sapiens, Enrichr library BioPlex 2017

Set type: proteins that physically interact with the named protein or belong to its complex
Resource: http://bioplex.hms.harvard.edu/

Genes (23):
- ARG1 (arginase 1)
- CALML5 (calmodulin like 5)
- CDSN (corneodesmosin)
- CPA4 (carboxypeptidase A4)
- DSG1 (desmoglein 1)
- ECM1 (extracellular matrix protein 1)
- FLG (filaggrin)
- GLRX (glutaredoxin)
- GM2A (ganglioside GM2 activator)
- HAL (histidine ammonia-lyase)
- HSPA8 (heat shock protein family A (Hsp70) member 8)
- HSPBP1 (HSPA (Hsp70) binding protein 1)
- KLK5 (kallikrein related peptidase 5)
- NCCRP1 (NCCRP1, F-box associated domain containing)
- PEX7 (peroxisomal biogenesis factor 7)
- POF1B (POF1B actin binding protein)
- RNASE7 (ribonuclease A family member 7)
- RNF111 (ring finger protein 111)
- SERPINA12 (serpin family A member 12)
- SERPINB2 (serpin family B member 2)
- SERPINB7 (serpin family B member 7)
- SERPINB8 (serpin family B member 8)
- TGM1 (transglutaminase 1)
